microRNA set: NONMMUG001545
Species: Mus musculus
Database: miEAA, NPInter mature

microRNAs (14):
- mmu-miR-708-5p
- mmu-miR-139-5p
- mmu-miR-18b-5p
- mmu-miR-181d-5p
- mmu-miR-28a-5p
- mmu-miR-338-3p
- mmu-miR-431-5p
- mmu-miR-187-3p
- mmu-miR-665-3p
- mmu-miR-1962
- mmu-miR-18a-5p
- mmu-miR-181b-5p
- mmu-miR-544-5p
- mmu-miR-485-5p
